Organism: Homo sapiens
Source: GeneSigDB
Tissue: Leukemia
Study organism: Human
Platform: affy_U133A
Source paper: PMID 15735688, Table11

Genes (22):
- SLC30A1 (solute carrier family 30 member 1)
- BOP1 (BOP1 ribosomal biogenesis factor)
- IRF4 (interferon regulatory factor 4)
- MAT2A (methionine adenosyltransferase 2A)
- IL13 (interleukin 13)
- DKC1 (dyskerin pseudouridine synthase 1)
- CCL3 (C-C motif chemokine ligand 3)
- TNFRSF11B (TNF receptor superfamily member 11b)
- ZBED2 (zinc finger BED-type containing 2)
- NOP56 (NOP56 ribonucleoprotein)
- LIF (LIF interleukin 6 family cytokine)
- LTA (lymphotoxin alpha)
- CCR6 (C-C motif chemokine receptor 6)
- NOLC1 (nucleolar and coiled-body phosphoprotein 1)
- IL9 (interleukin 9)
- DDX21 (DExD-box helicase 21)
- NOP16 (NOP16 nucleolar protein)
- SOCS2 (suppressor of cytokine signaling 2)
- CCND2 (cyclin D2)
- MYC (MYC proto-oncogene, bHLH transcription factor)
- IL2RA (interleukin 2 receptor subunit alpha)
- IL5 (interleukin 5)

Signature: Leukemia_Fung05_23genes
Table 1. Genes upregulated by IL-2 in T1 a These values were derived from dChip analysis of the microarray data. The Affymetrix signal log ratios were similar to these with the exception of il-9  which reported a 33-fold and 56-fold increase at the 4 and 8 h time points  respectively. b The maximum fold upregulation for each gene is indicated in bold
